Disease: Charcot-Marie-Tooth disease dominant intermediate E
Species: Xenopus laevis
Database: Alliance of Genome Resources disease annotations
Description: A Charcot-Marie-Tooth disease intermediate type that has material basis in heterozygous mutation in the INF2 gene on chromosome 14q32.
Identifier: DOID:0110205
Synonyms: autosomal dominant intermediate Charcot-Marie-Tooth disease type E; Charcot-Marie-Tooth disease-nephropathy syndrome; CHARCOT-MARIE-TOOTH NEUROPATHY WITH FOCAL SEGMENTAL GLOMERULONEPHRITIS; CMTDIE
Parent terms: is a Charcot-Marie-Tooth disease intermediate type; is a autosomal dominant disease
Evidence codes: IEA electronic annotation

Associated genes (2):
- inf2.L (inverted formin, FH2 and WH2 domain containing L homeolog): implicated via orthology, IEA based on INF2 (Hsa)
- inf2.S (inverted formin, FH2 and WH2 domain containing S homeolog): implicated via orthology, IEA based on INF2 (Hsa)
